# methylenetetrahydrofolate reductase [NAD(P)H] activity

Organism: Arabidopsis thaliana
Source: Gene Ontology annotations
Aspect: molecular function
Evidence codes: IBA biological aspect of ancestor; IEA electronic annotation

Catalysis of the reaction: (6S)-5-methyl-5,6,7,8-tetrahydrofolate + NAD(P)+ = (6R)-5,10-methylene-5,6,7,8-tetrahydrofolate + NAD(P)H + H+.

Genes annotated directly (2):
- MTHFR1 (methylenetetrahydrofolate reductase 1): enables, IEA; IBA
- MTHFR2 (methylenetetrahydrofolate reductase 2): enables, IEA; IBA

Identifier: GO:0004489
Synonyms: 5,10-methylenetetrahydrofolate reductase (FADH) activity; 5,10-methylenetetrahydrofolate reductase (FADH2) activity
Parent terms: is a oxidoreductase activity, acting on the CH-NH group of donors, NAD or NADP as acceptor
Child terms with annotated genes: methylenetetrahydrofolate reductase (NADH) activity (2)
